Disease: Primary Hypertrophic Osteoarthropathy, Autosomal Recessive, 2
Species: Rattus norvegicus
Database: Rat Genome Database disease ontology annotations
Identifier: DOID:9000535
Synonyms: HYPERTROPHIC OSTEOARTHROPATHY, PRIMARY, AUTOSOMAL RECESSIVE, 2/ENTEROPATHY SYNDROME; PHOAR2; PHOAR2E; PHOAR2-ENTEROPATHY SYNDROME
Parent terms: is a primary hypertrophic osteoarthropathy
Evidence codes: ISO sequence orthology

Genes annotated directly (1):
- Slco2a1 (solute carrier organic anion transporter family, member 2a1): ISO from OMIM; ISO from ClinVar PMID:22197487
